Relations of Homo sapiens INA in curated interaction databases, through Pathway Commons

INA interacts with ABTB2 (BioGRID) [PMID 33961781]; AKAP1 (BioGRID) [PMID 34079125]; ANKFY1 (BioGRID) [PMID 34079125]; APP (IntAct) [PMID 32814053]; ARHGAP23 (IntAct/BioGRID) [PMID 32203420]; ARHGEF11 (IntAct/BioGRID) [PMID 32203420]; ARHGEF19 (BioGRID) [PMID 32203420]; ARRB1 (IntAct/BioGRID) [PMID 17620599]; BAP1 (BioGRID) [PMID 35446349]; BAZ2B (IntAct/BioGRID) [PMID 28514442]; BCAR1 (BioGRID) [PMID 33001583]; BFSP2 (IntAct/BioGRID) [PMID 28514442]; BICD1 (BioGRID) [PMID 28718761]; BMI1 (IntAct) [PMID 34316702]; BMP1 (IntAct/BioGRID) [PMID 28514442]; BRD4 (BioGRID) [PMID 30554943]; CAMK2A (BioGRID) [PMID 33961781]; CAPN1 (IntAct/BioGRID) [PMID 28514442, 33961781]; CAPN12 (BioGRID) [PMID 33961781]; CCDC120 (IntAct/BioGRID) [PMID 28514442, 33961781]; CCDC183 (IntAct/BioGRID) [PMID 26186194, 28514442, 33961781]; CCP110 (IntAct) [PMID 35709258]; CDK10 (IntAct/BioGRID) [PMID 32707033]; CDK5RAP2 (IntAct) [PMID 35709258]; CDKL2 (IntAct/BioGRID) [PMID 32707033].
INA interacts with CENPP (BioGRID) [PMID 26186194]; CEP135 (IntAct/BioGRID) [PMID 34079125, 35709258]; CEP152 (IntAct) [PMID 35709258]; CEP170 (IntAct) [PMID 35709258]; CEP192 (IntAct) [PMID 35709258]; CEP63 (IntAct) [PMID 35709258]; CERS2 (BioGRID) [PMID 33961781]; CFAP184 (BioGRID) [PMID 33961781]; CFTR (IntAct) [PMID 36012204]; CHMP4B (BioGRID) [PMID 31586073]; CIT (BioGRID) [PMID 31586073]; CLUAP1 (BioGRID) [PMID 29615496]; CNTROB (IntAct/BioGRID) [PMID 26638075, 35709258]; CRYBG1 (BioGRID) [PMID 33961781]; CTBP1 (BioGRID) [PMID 26186194]; CUL7 (BioGRID) [PMID 24711643]; DES (BioGRID) [PMID 33961781]; DLST (IntAct/BioGRID) [PMID 29128334]; DPF2 (BioGRID) [PMID 28533407]; ECT2 (BioGRID) [PMID 31586073]; ECT2L (IntAct/BioGRID) [PMID 32203420]; ERGIC1 (IntAct/BioGRID) [PMID 26186194, 28514442, 33961781]; EZH2 (BioGRID) [PMID 36517590]; EZR (BioGRID) [PMID 34079125]; FGD1 (BioGRID) [PMID 32203420].
INA interacts with FXR1 (IntAct/BioGRID) [PMID 21653829]; GAN (IntAct/BioGRID) [PMID 26460568, 28514442, 33961781]; GFAP (IntAct/BioGRID) [PMID 28514442, 33961781, 34079125]; GJB7 (IntAct/BioGRID) [PMID 28514442]; GRIN1 (HPRD) [PMID 10862698]; GRIN2D (HPRD) [PMID 10862698]; GSK3B (IntAct/BioGRID) [PMID 32707033]; IDE (BioGRID) [PMID 33961781]; JUN (IntAct) [PMID 25609649]; KIF14 (BioGRID) [PMID 31586073]; KIF20A (BioGRID) [PMID 31586073]; KLHL36 (IntAct/BioGRID) [PMID 28514442]; KRAS (BioGRID) [PMID 30639242]; KRT14 (BioGRID) [PMID 33961781]; KRT16 (BioGRID) [PMID 33961781]; KRT18 (BioGRID) [PMID 34079125]; KRT19 (BioGRID) [PMID 34079125]; KRT2 (BioGRID) [PMID 33961781]; KRT23 (BioGRID) [PMID 33961781]; KRT27 (BioGRID) [PMID 33961781]; KRT31 (BioGRID) [PMID 33961781]; KRT32 (BioGRID) [PMID 33961781]; KRT39 (BioGRID) [PMID 33961781]; KRT7 (BioGRID) [PMID 33961781]; KRT72 (BioGRID) [PMID 33961781].
INA interacts with KRT78 (BioGRID) [PMID 33961781]; KRT8 (BioGRID) [PMID 34079125]; KRT86 (BioGRID) [PMID 33961781]; MAB21L2 (IntAct/BioGRID) [PMID 26186194, 28514442, 33961781]; MAP3K13 (IntAct/BioGRID) [PMID 32707033]; MAP7 (BioGRID) [PMID 33961781]; MAPT (IntAct) [PMID 35063084]; MIPEP (IntAct/BioGRID) [PMID 28514442, 33961781]; MYC (BioGRID) [PMID 35013218]; MYCN (BioGRID) [PMID 35013218]; NAP1L1 (IntAct/BioGRID) [PMID 24981860]; NCBP2 (IntAct) [PMID 32960270]; NEFH (IntAct/BioGRID) [PMID 28514442, 33961781]; NEFM (IntAct/BioGRID) [PMID 28514442, 33961781, 34079125]; NES (BioGRID) [PMID 33961781]; NFKB1 (IntAct) [PMID 25609649]; NIN (BioGRID) [PMID 28718761]; NRAS (BioGRID) [PMID 30639242]; NTRK1 (BioGRID) [PMID 25921289]; OBSL1 (BioGRID) [PMID 24711643]; ODF2 (IntAct/BioGRID) [PMID 26638075]; PAK5 (IntAct/BioGRID) [PMID 32707033]; PAN2 (BioGRID) [PMID 23398456]; PDHA1 (IntAct/BioGRID) [PMID 29128334]; PIAS1 (BioGRID) [PMID 34537242].
INA interacts with PIK3CB (IntAct/BioGRID) [PMID 32707033]; PLEC (IntAct/BioGRID) [PMID 30021884]; PLEKHA4 (BioGRID) [PMID 31091453]; POC5 (IntAct) [PMID 35709258]; PPP1CA (BioGRID) [PMID 17683050, 29669786]; PRKN (BioGRID) [PMID 24244333]; PRMT1 (BioGRID) [PMID 34728620]; PRMT8 (IntAct/BioGRID) [PMID 26186194, 28514442, 33961781]; PRPH (BioGRID) [PMID 34079125]; PSMD14 (BioGRID) [PMID 30745168]; RAB11FIP5 (BioGRID) [PMID 31536960]; RB1CC1 (BioGRID) [PMID 34226595]; RBM39 (BioGRID) [PMID 28302793]; RECQL4 (BioGRID) [PMID 29229926]; RSPRY1 (IntAct/BioGRID) [PMID 28514442, 33961781]; S100P (BioGRID) [PMID 33961781]; SFN (IntAct/BioGRID) [PMID 36931259]; SIRT7 (BioGRID) [PMID 22586326]; SLCO1A2 (BioGRID) [PMID 28514442]; SLU7 (BioGRID) [PMID 33961781]; SNCA (IntAct/BioGRID) [PMID 32814053, 36634849]; SPRTN (BioGRID) [PMID 33567341]; SQSTM1 (IntAct/BioGRID) [PMID 20562859]; STAT1 (IntAct) [PMID 26966684]; STAU1 (IntAct/BioGRID/HPRD) [PMID 15121898, 23125841].
INA interacts with STK3 (IntAct/BioGRID) [PMID 32707033]; SYCE1 (BioGRID) [PMID 33961781]; SYNC (IntAct/BioGRID) [PMID 28514442, 33961781]; SYNE3 (BioGRID) [PMID 34079125]; TANC1 (HPRD) [PMID 15673434]; TBCK (IntAct/BioGRID) [PMID 32707033]; TFCP2 (BioGRID) [PMID 31501420]; TIAL1 (IntAct/BioGRID) [PMID 28514442]; TWF1 (IntAct/BioGRID) [PMID 32707033]; VIM (IntAct/BioGRID) [PMID 28514442, 33961781, 34079125, 35271311]; VSIG8 (IntAct/BioGRID) [PMID 28514442]; VWA3B (IntAct/BioGRID) [PMID 28514442]; WEE1 (IntAct/BioGRID) [PMID 32707033]; WHAMMP3 (BioGRID) [PMID 33961781]; YAP1 (BioGRID) [PMID 31501420]; YWHAE (IntAct) [PMID 36931259]; YWHAG (IntAct/BioGRID) [PMID 36931259]; YWHAH (IntAct/BioGRID) [PMID 36931259]; YWHAQ (IntAct/BioGRID) [PMID 36931259].